Organism: Homo sapiens
Source: Enrichr library Jensen DISEASES
Set type: genes associated with a disease
Resource: http://diseases.jensenlab.org/

Genes (40):
- UROD (uroporphyrinogen decarboxylase)
- CUL7 (cullin 7)
- GRB10 (growth factor receptor bound protein 10)
- IGF1 (insulin like growth factor 1)
- MEG3 (maternally expressed 3)
- DNMT3L (DNA methyltransferase 3 like)
- COBL (cordon-bleu WH2 repeat protein)
- CDKN1C (cyclin dependent kinase inhibitor 1C)
- CPA4 (carboxypeptidase A4)
- IGF2R (insulin like growth factor 2 receptor)
- OBSL1 (obscurin like cytoskeletal adaptor 1)
- GRAP2 (GRB2 related adaptor protein 2)
- GRB7 (growth factor receptor bound protein 7)
- DLK1 (delta like non-canonical Notch ligand 1)
- IGF2 (insulin like growth factor 2)
- CCDC8 (coiled-coil domain containing 8 subunit of 3M complex)
- ZFP57 (ZFP57 zinc finger protein)
- ZNF597 (zinc finger protein 597)
- COPG2 (coat protein complex I subunit gamma 2)
- NAA60 (N-alpha-acetyltransferase 60, NatF catalytic subunit)
- KCNQ1OT1 (KCNQ1 opposite strand/antisense transcript 1)
- MESTIT1 (MEST intronic transcript 1, antisense RNA)
- SUDS3 (SIN3A corepressor complex component SDS3)
- IGF1R (insulin like growth factor 1 receptor)
- PHLDA2 (pleckstrin homology like domain family A member 2)
- SVOPL (SVOP like)
- CPA5 (carboxypeptidase A5)
- CPA2 (carboxypeptidase A2)
- ZBTB33 (zinc finger and BTB domain containing 33)
- MEST (mesoderm specific transcript)
- IGFBP3 (insulin like growth factor binding protein 3)
- FAM50B (family with sequence similarity 50 member B)
- SGCE (sarcoglycan epsilon)
- TGM1 (transglutaminase 1)
- SNU13 (small nuclear ribonucleoprotein 13)
- CTCF (CCCTC-binding factor)
- PLAGL1 (PLAG1 like zinc finger 1)
- ZRSR2P1 (ZRSR2 pseudogene 1)
- SUGCT (succinyl-CoA:glutarate-CoA transferase)
- GRB14 (growth factor receptor bound protein 14)

Set: Silver-Russell syndrome
